KIAA1217
Homo sapiens, miEAA, miRTarBase mature

microRNAs (4):
- hsa-miR-124-3p
- hsa-miR-335-5p
- hsa-miR-6507-3p
- hsa-miR-4286
